GO term: MCM8-MCM9 complex
Species: Xenopus laevis
Database: Gene Ontology annotations
Description: A hexameric protein complex composed of MCM8 and MCM9 and involved in homologous recombination repair following DNA interstrand cross-links.
Identifier: GO:0097362
Parent terms: is a MCM complex
Aspect: cellular component
Evidence codes: IEA electronic annotation; ISS sequence or structural similarity

Genes annotated directly (2):
- mcm9.L (minichromosome maintenance 9 homologous recombination repair factor L homeolog): part of, ISS; IEA
- mcm8.L (minichromosome maintenance 8 homologous recombination repair factor L homeolog): part of, ISS; IEA
